Set: MLIP-IT1
Species: Homo sapiens
Database: Enrichr library lncHUB lncRNA Co-Expression
Set type: genes whose expression correlates most with the named gene across public RNA-seq samples
Resource: https://amp.pharm.mssm.edu/lnchub/

Genes (100):
- KRT75 (keratin 75)
- LGALS7B (galectin 7B)
- TMEM40 (transmembrane protein 40)
- ZNF185 (zinc finger protein 185 with LIM domain)
- PKP1 (plakophilin 1)
- FABP5 (fatty acid binding protein 5)
- GJB5 (gap junction protein beta 5)
- RAET1E (retinoic acid early transcript 1E)
- CDKN2B (cyclin dependent kinase inhibitor 2B)
- IFFO2 (intermediate filament family orphan 2)
- SPRR2E (small proline rich protein 2E)
- S100A9 (S100 calcium binding protein A9)
- ALOX12B (arachidonate 12-lipoxygenase, 12R type)
- KRT16 (keratin 16)
- BICD2 (BICD cargo adaptor 2)
- SBSN (suprabasin)
- DSC2 (desmocollin 2)
- SDR9C7 (short chain dehydrogenase/reductase family 9C member 7)
- ANXA8 (annexin A8)
- DUSP7 (dual specificity phosphatase 7)
- SPRR2D (small proline rich protein 2D)
- RHOV (ras homolog family member V)
- ADGRF4 (adhesion G protein-coupled receptor F4)
- KRT14 (keratin 14)
- PRRG4 (proline rich and Gla domain 4)
- SFN (stratifin)
- LY6D (lymphocyte antigen 6 family member D)
- PARD6G (par-6 family cell polarity regulator gamma)
- SLC10A6 (solute carrier family 10 member 6)
- SPRR1B (small proline rich protein 1B)
- SOWAHC (sosondowah ankyrin repeat domain family member C)
- S100A16 (S100 calcium binding protein A16)
- TMEM154 (transmembrane protein 154)
- CENPP (centromere protein P)
- DSG1 (desmoglein 1)
- ANXA8L1 (annexin A8 like 1)
- FAT2 (FAT atypical cadherin 2)
- GNA15 (G protein subunit alpha 15)
- IL36RN (interleukin 36 receptor antagonist)
- RAET1L (retinoic acid early transcript 1L)
- PERP (p53 apoptosis effector related to PMP22)
- LTB4R2 (leukotriene B4 receptor 2)
- GJB2 (gap junction protein beta 2)
- PGLYRP4 (peptidoglycan recognition protein 4)
- CLCA2 (chloride channel accessory 2)
- ALOXE3 (arachidonate epidermal lipoxygenase 3)
- MEAK7 (MTOR associated protein MEAK7)
- NIPAL4 (NIPA like domain containing 4)
- LTB4R (leukotriene B4 receptor)
- GPR87 (G protein-coupled receptor 87)
- TMPRSS11F (transmembrane serine protease 11F)
- SACK1B (scaffolding CK1 anchoring protein B)
- SPRR2A (small proline rich protein 2A)
- GJB6 (gap junction protein beta 6)
- KRT6C (keratin 6C)
- TMPRSS11D (transmembrane serine protease 11D)
- SERPINB13 (serpin family B member 13)
- PGLYRP3 (peptidoglycan recognition protein 3)
- CRYBG2 (crystallin beta-gamma domain containing 2)
- SACK1G (scaffolding CK1 anchoring protein G)
- NECTIN1 (nectin cell adhesion molecule 1)
- IL20RB (interleukin 20 receptor subunit beta)
- KRT72 (keratin 72)
- GSDMC (gasdermin C)
- DSP (desmoplakin)
- DSC3 (desmocollin 3)
- S100A8 (S100 calcium binding protein A8)
- KRT5 (keratin 5)
- RNF222 (ring finger protein 222)
- GLTP (glycolipid transfer protein)
- DENND2C (DENN domain containing 2C)
- IVL (involucrin)
- TUBA4A (tubulin alpha 4a)
- TGM1 (transglutaminase 1)
- HCAR2 (hydroxycarboxylic acid receptor 2)
- ULBP2 (UL16 binding protein 2)
- CSTB (cystatin B)
- LYPD5 (LY6/PLAUR domain containing 5)
- KRT6B (keratin 6B)
- IPPK (inositol-pentakisphosphate 2-kinase)
- LYPD3 (LY6/PLAUR domain containing 3)
- KRTDAP (keratinocyte differentiation associated protein)
- KRT3 (keratin 3)
- IL1RN (interleukin 1 receptor antagonist)
- KRT76 (keratin 76)
- CSTA (cystatin A)
- SERPINB5 (serpin family B member 5)
- SACK1C (scaffolding CK1 anchoring protein C)
- GJB3 (gap junction protein beta 3)
- HES2 (hes family bHLH transcription factor 2)
- TRIM29 (tripartite motif containing 29)
- MICALL1 (MICAL like 1)
- DSG3 (desmoglein 3)
- LGALS7 (galectin 7)
- CERS3 (ceramide synthase 3)
- CAPNS2 (calpain small subunit 2)
- KRT6A (keratin 6A)
- ZNF750 (zinc finger protein 750)
- PLA2G4E (phospholipase A2 group IVE)
- SPRR1A (small proline rich protein 1A)
